Organism: Mus musculus
Source: MSigDB 2026.2.Mm, BioCarta pathways

Members (16):
Lck, Ptk2b, Ep300, Pik3cg, Crebbp, Stat5b, Il7r, Nmi, Pik3r1, Il7, Pik3ca, Fyn, Jak3, Jak1, Bcl2, Stat5a

Gene list: BIOCARTA_IL7_PATHWAY
IL-7 Signal Transduction. IL-7 is a key cytokine in the immune system, essential for normal development of B cells and T cells. Mice with the IL-7 receptor deleted lack B and T cells. Some humans with SCID (severe combined immunodeficiency disease) also have mutation of their IL-7 receptor gene leading to an absence of T cells and greatly impaired B cell production. The IL-7 receptor includes two polypeptides, a gamma chain and an alpha chain. The alpha-chain is unique to the IL-7 receptor while several other cytokines use the same gamma receptor chain as IL-7, including IL-2, IL-4, IL-9, IL-15 and IL-21. Binding of IL-7 to the alpha chain leads to dimerization of the alpha and gamma chains. JAK3 associated with the gamma chain tyrosine phosphorylates the alpha chain after dimerization. The importance of JAK3 in IL-7 signaling is supported by the similarity of the immune defects in JAK3 knockout mice and IL-7 knockout mice. The phosphorylated alpha chain serves as the site for recruiting other signaling molecules to the complex to be phosphorylated and activated, including STAT5, src kinases, PI3 kinase, Pyk2 and Bcl2 proteins. Some targets of IL-7 signaling contribute to cellular survival, including Bcl2 and Pyk2. Other targets contribute to cellular proliferation, including PI3 kinase, src family kinases (lck and fyn) and STAT5. The transcription factor STAT5 contributes to activation of multiple different downstream genes in B and T cells and may contribute to VDJ recombination through alteration of chromatin structure. The cell survival and cell proliferation signals induced by IL-7 combine to induce normal B and T cell development.
